# Cranioectodermal dysplasia ORPHA:1515

Organism: Homo sapiens
Source: Enrichr library Orphanet Augmented 2021
Set type: genes associated with a disease
Resource: http://www.orphadata.org/

Genes (104):
- MORN4 (MORN repeat containing 4)
- TCTN3 (tectonic family member 3)
- ELP1 (elongator acetyltransferase complex subunit 1)
- IFT172 (intraflagellar transport 172)
- MYH10 (myosin heavy chain 10)
- CLBA1 (clathrin binding box of aftiphilin containing 1)
- ARL3 (ARF like GTPase 3)
- ARMC9 (armadillo repeat containing 9)
- IFT43 (intraflagellar transport 43)
- EFCAB7 (EF-hand calcium binding domain 7)
- IQCK (IQ motif containing K)
- CFAP43 (cilia and flagella associated protein 43)
- CFAP36 (cilia and flagella associated protein 36)
- GFM2 (GTP dependent ribosome recycling factor mitochondrial GFM2)
- IFT46 (intraflagellar transport 46)
- GLT8D1 (glycosyltransferase 8 domain containing 1)
- CCDC40 (coiled-coil domain 40 molecular ruler complex subunit)
- TMEM237 (transmembrane protein 237)
- MLF1 (myeloid leukemia factor 1)
- BBS7 (Bardet-Biedl syndrome 7)
- DDX1 (DEAD-box helicase 1)
- TUSC3 (tumor suppressor candidate 3)
- TP53BP1 (tumor protein p53 binding protein 1)
- IFT56 (intraflagellar transport 56)
- EXTL2 (exostosin like glycosyltransferase 2)
- CIBAR1 (CBY1 interacting BAR domain containing 1)
- DHX40 (DEAH-box helicase 40)
- RBFOX2 (RNA binding fox-1 homolog 2)
- LZTFL1 (leucine zipper transcription factor like 1)
- DYNC2LI1 (dynein cytoplasmic 2 light intermediate chain 1)
- ZNF112 (zinc finger protein 112)
- SPA17 (sperm autoantigenic protein 17)
- MORF4L2 (mortality factor 4 like 2)
- ODAD4 (outer dynein arm docking complex subunit 4)
- TMEM67 (transmembrane protein 67)
- COPG2 (coat protein complex I subunit gamma 2)
- BBS4 (Bardet-Biedl syndrome 4)
- TMEM231 (transmembrane protein 231)
- NEK11 (NIMA related kinase 11)
- AADAT (aminoadipate aminotransferase)
- TTC23L (tetratricopeptide repeat domain 23 like)
- TTC8 (tetratricopeptide repeat domain 8)
- RPGRIP1L (RPGRIP1 like)
- ZBED8 (zinc finger BED-type containing 8)
- PGBD1 (piggyBac transposable element derived 1)
- BBS9 (Bardet-Biedl syndrome 9)
- CFAP263 (cilia and flagella associated protein 263)
- PIERCE1 (piercer of microtubule wall 1)
- TSNAXIP1 (translin associated factor X interacting protein 1)
- LCA5 (lebercilin LCA5)
- IFT70A (intraflagellar transport 70A)
- LRP11 (LDL receptor related protein 11)
- SPATA7 (spermatogenesis associated 7)
- OSCP1 (organic solute carrier partner 1)
- CCDC74A (coiled-coil domain containing 74A)
- TBC1D19 (TBC1 domain family member 19)
- CCDC74B (coiled-coil domain containing 74B)
- LRRC49 (leucine rich repeat containing 49)
- DNAI1 (dynein axonemal intermediate chain 1)
- WDR35 (WD repeat domain 35)
- KIAA0753 (KIAA0753)
- TCTN2 (tectonic family member 2)
- IFT80 (intraflagellar transport 80)
- IFT22 (intraflagellar transport 22)
- IFT122 (intraflagellar transport 122)
- MORN2 (MORN repeat containing 2)
- CBY1 (chibby 1, beta catenin antagonist)
- TULP3 (TUB like protein 3)
- LRRIQ1 (leucine rich repeats and IQ motif containing 1)
- ZNF214 (zinc finger protein 214)
- MDH1B (malate dehydrogenase 1B)
- C6orf118 (chromosome 6 open reading frame 118)
- MATCAP2 (microtubule associated tyrosine carboxypeptidase 2)
- B9D1 (B9 domain containing 1)
- CCDC181 (coiled-coil domain containing 181)
- CFAP96 (cilia and flagella associated protein 96)
- MKS1 (MKS transition zone complex subunit 1)
- IFT70B (intraflagellar transport 70B)
- DYNC2H1 (dynein cytoplasmic 2 heavy chain 1)
- STK36 (serine/threonine kinase 36)
- IFTAP (intraflagellar transport associated protein)
- TRAM1L1 (translocation associated membrane protein 1 like 1)
- RAB40A (RAB40A, member RAS oncogene family)
- PIH1D2 (PIH1 domain containing 2)
- SAMD15 (sterile alpha motif domain containing 15)
- IQCH (IQ motif containing H)
- PFN2 (profilin 2)
- GPRASP2 (G protein-coupled receptor associated sorting protein 2)
- WDR19 (WD repeat domain 19)
- NME5 (NME/NM23 family member 5)
- MNS1 (meiosis specific nuclear structural 1)
- CETN2 (centrin 2)
- ARL6 (ARF like GTPase 6)
- FAM229B (family with sequence similarity 229 member B)
- HACD3 (3-hydroxyacyl-CoA dehydratase 3)
- IFT140 (intraflagellar transport 140)
- ENO4 (enolase 4)
- EXD2 (exonuclease 3'-5' domain containing 2)
- EFNB3 (ephrin B3)
- SUN1 (Sad1 and UNC84 domain containing 1)
- RIBC1 (RIB43A domain with coiled-coils 1)
- IFT81 (intraflagellar transport 81)
- FAM161A (FAM161 centrosomal protein A)
- IFT52 (intraflagellar transport 52)
